Organism: Homo sapiens
Source: ChEA3 tissue library, liver
Content: genes co-expressed with the factor in samples of this tissue

Co-expressed genes (300):
ZNF222 CLP1 ZNF180 SMU1 ZSCAN12 ZSCAN16 TAF5 GLMN ZNF225 TCEA1P4 ZNF234 TUBD1 ZNF235 KLHL28 ZNF484 EED ANKMY2 MTF2 DDX20 ZUP1 HMGN1 R3HCC1L ZNF830 MTCO3P29 ZC2HC1B
TRIM39-RPP21 SNX32 IPPK ZNF45 LRRC9 LRR1 RHOQP1 ARMC2 RP11-479F13.1 PDCL2P2 YTHDF2 RP11-487I5.4 PPM1D HSPE1-MOB4 ANKRD49 RP11-526D8.11 SNRNP40 ZNF555 IQCB1 SLC7A6OS FAM25EP ZNF644 AC084219.2 AC024937.2 RP11-51L5.5
CYCSP43 CNEP1R1 ZNF620 LSM1P1 TBCCD1 RP3-425P12.4 SEC11A CYCSP24 ZNF227 SPRTN SEPTIN7P5 PHKBP2 MIS12 KB-1410C5.1 MTMR8 TRMO DNTTIP2 RP11-15H20.2 TREML5P GDAP2 ZNF223 HMGB3P1 PPIL4 RP11-447L10.1 HSF2
RP11-349A22.2 FBXO33 SLC25A14 MTCO2P33 C1orf52 ZNF530 C10orf88 RP11-347C12.9 ZNF738 RP1-144C9.2 RPL7AP2 AL358113.1 DPY19L1P2 RP11-621H8.1 TRAF6 ZNF226 OTUD3 INIP ZNF510 RCN2 RPF1 TRAJ17 ANKRD13C RPA2 CH17-219N22.1
MAP2K4 RPL5P28 TRAV40 TRBV29OR9-2 COMMD2 TRAJ21 ASS1P12 CUL4AP1 CERS5 HARBI1 TRAV34 ZSCAN9 PRPF39 NECAB1 FUNDC1 TRAJ12 RP4-635E18.9 MKS1 DPY19L2P4 RPP30 AC121251.1 ZNF283 HAT1 SPDYE22P ZMYND19P1
RPL7AP6 RP11-317N8.4 TMEM216 RP11-613C6.4 C1GALT1 EEF1A1P22 RP11-318G8.1 KB-1396H2.2 RBM18 TRAJ26 RP11-320L11.2 ANKRA2 PDCL HERC2P7 EIF1AD EXOSC8 RARS2 PGBD1 G2E3 RP11-740N7.3 POLR2B RP11-146D12.6 RP11-327I22.3 CTD-2501B8.1 RPL5
MTND4LP9 GTF2B DUSP11 SNAPC3 RP4-756H11.5 MAK ZNF669 RAD23BP1 TMX1 UBE2G1 ALG6 KLHL7 AADACL2 DPY19L1P1 DOCK3 TRGJ1 TRGJ2 MTND3P23 YAE1 SNHG33 TNKS2 STK26 ZNF79 RP11-410C4.2 GJE1
RP11-109N23.1 PLAA ZP2 KLHL11 AC078899.3 PHKA1P1 RP11-330C7.3 RP11-351O1.3 AC104306.1 UBE2FP3 RP11-212D19.5 POLR1F TTLL13 RP11-767L7.2 ZNF12 SUMO2P14 RPL4P6 MYL6BP1 MRPL57P8 ICA1L EFL1P1 GTPBP8 CTC-325H20.7 GCSAM SUPT3H
DYNC1LI1 TRAJ13 RP11-762H8.2 SDF2 RP11-345J4.3 DCUN1D5 HINFP PRXL2C TRAJ6 PRPSAP2 AC073069.2 OR5B21 STARD3NL ZNF614 RPL12P47 RP11-676M6.1 ZNF85 ZNF416 RP11-263C24.3 ZNF468 CTD-2522E6.4 KATNA1 RHOT1 SLC2A3P4 FBXO34
METTL9 WTAP AGTPBP1 MRPL51P2 ZNF285 RP3-525L6.2 BANF1P1 PKMP3 GGPS1 DHX32 WDR48 RFXAP CRYZL1 LCA5L UBA2 JKAMP PRPF38A ZNF565 ZNF699 RP11-722G7.1 PRADC1P1 CWC27 GMEB1 RPL31P58 PPP4R3A
RPS20P14 AC007327.6 USP28 LSM5 ZNF449 HSPA8P6 AC026248.1 ZNF501 HYLS1 RAD51B ZNF639 CBX3 ZNF627 RP11-12D24.6 TIGD4 DPRXP3 NAA35 RBAK DR1 APTX ARHGAP5 DARS1 SEC23IP OTULINL ACVR2B
COG6 FUT5 STAG3L4 SMNDC1 DNM1P47 PIGC RP11-270F18.2 CCDC163 ZNF607 RDH14 GHSR ZNF567 FAR1 SLC71A1 ATP6AP2 ZNF253 PSEN1 FANCG MAP3K7 PET117 HFM1 INSM2 ZNF624 ZNF426 COX6A1P3

Transcription factor: ZNF230 (zinc finger protein 230)
